# Sms

Organism: Mus musculus
Source: miEAA, miRTarBase mature

microRNAs (5):
mmu-miR-344f-3p mmu-miR-709 mmu-miR-871-5p mmu-miR-409-3p mmu-miR-1955-3p
